Cathepsin V (CTSV)
Therapeutic Target Database, patented-recorded target

Gene: CTSV
Synonyms: UNQ268/PRO305; Cathepsin U; Cathepsin L2; CTSU; CTSL2; CATL2
Class: Peptidase
EC number: EC 3.4.22.43
Function: May have an important role in corneal physiology. Cysteine protease.

Drugs by highest clinical status
Patented: PMID27998201-Compound-12 (inhibitor)
Investigative: PMID21277783C7 (inhibitor)
